Organism: Rattus norvegicus
Source: Gene Ontology annotations
Aspect: biological process
Evidence codes: IEA electronic annotation; ISO sequence orthology; ISS sequence or structural similarity

Genes annotated directly (2):
- Tspo2 (translocator protein 2): involved in, IEA; ISO
- Cebpg (CCAAT/enhancer binding protein gamma): involved in, ISS; ISO

Genes annotated directly: acts upstream of or within, ISO (5):
Id2 Mb Rb1 Sp1 Sp3

Further genes annotated to more specific terms (8):
Diaph3, Hdac6, Maea, Med1, Nemp1, Plek2, Rac1, Rac2

GO term: enucleate erythrocyte differentiation
The process in which a myeloid precursor cell acquires specialized features of an erythrocyte without a nucleus. An example of this process is found in Mus musculus.
Identifier: GO:0043353
Synonyms: enucleate RBC differentiation; enucleate red blood cell differentiation
Parent terms: is a erythrocyte differentiation
Child terms with annotated genes: enucleate erythrocyte development (8)
